Organism: Homo sapiens
Source: PathWhiz, Enrichment Map gene sets

Genes (8):
ALDH1A1, ALDH3A1, CYP2A6, CYP2B6, CYP2C8, CYP2C9, CYP3A4, CYP3A5

Pathway: Ifosfamide Metabolism Pathway
Identifier: PW000581
